GeneRIF Biological Term Annotations
Organism: Homo sapiens
Source: Harmonizome
Statements describing functions of genes distilled from biomedical publications

## stabolized
Genes: GDF15, HIF1A, TP53

## hbco
Genes: HBA2, HBB

## git1cortactin
Genes: CTTN, GIT1

## evaluting
Genes: ATF6, CDKN1B, XPO1

## copious
Genes: CD1A, CD1B, CD1C, SRSF2

## evening
Genes: CLOCK, IL6, PER2, PER3, S100B, SFTPD

## nonusers
Genes: AMH, CYP1A2, IGF1R, PLA2G7, SLC6A4

## ctlmediated
Genes: HLA-A, XIAP

## callithrix
Genes: NCR3, NCR3LG1

## her2expressing
Genes: EGFR, ERBB2, FCGR2A

## nuts
Genes: IL6, PTGS2

## assuring
Genes: HSP90AA1, HSPA1A, HSPB1, IFNG, PGF

## combinatorially
Genes: HSPA1A, NPAS3

## vasectomized
Genes: CRISP1, NPC2

## coaggregation
Genes: APP, BCL2, FUS, TARDBP, TIA1, TIAL1

## dcspecific
Genes: CCR1, CD209, HLA-DOA, HLA-DOB, ICAM1

## e1bcd5expressing
Genes: CD5, IL10

## nullity
Genes: GSTM1, GSTT1

## cmsjsten
Genes: HLA-A, HLA-B

## histomorphometry
Genes: CSF3, IGF1, IGFBP1

## quickened
Genes: CD3D, CD3G

## eroded
Genes: CALCA, MPO

## administering
Genes: CYP2C19, CYP2C8, TFF1

## multipe
Genes: JAG2, NAPEPLD, NCOR2

## tauroursodeoxycholate
Genes: DUSP1, PPARG, PRKCA

## il1driven
Genes: IL17A, IL1A

## setmediated
Genes: PRMT1, SET, TFF1

## relocalizing
Genes: DAXX, HIPK2, MAP3K5, SRC, TP53

## peripherial
Genes: CD247, LEPR

## thromboelastometry
Genes: CRP, FGB, IL6, PLAT, SERPINE1

